Organism: Bos taurus
Source: Gene Ontology annotations
Aspect: molecular function
Evidence codes: IEA electronic annotation

Genes annotated directly (1):
- PTEN (phosphatase and tensin homolog): enables, IEA

GO term: inositol-1,3,4,5-tetrakisphosphate 3-phosphatase activity
Catalysis of the reaction: 1D-myo-inositol 1,3,4,5-tetrakisphosphate + H2O = 1D-myo-inositol 1,4,5-trisphosphate + phosphate.
Identifier: GO:0051717
Parent terms: is a inositol tetrakisphosphate phosphatase activity
